GO term: inositol-1,4-bisphosphate 1-phosphatase activity
Species: Candida dubliniensis CD36
Database: Gene Ontology annotations
Description: Catalysis of the reaction: 1D-myo-inositol 1,4-bisphosphate + H2O = 1D-myo-inositol 4-phosphate + phosphate.
Identifier: GO:0004441
Parent terms: is a inositol bisphosphate phosphatase activity
Aspect: molecular function
Evidence codes: IEA electronic annotation

Genes annotated directly (2):
- HAL21 (putative 3'(2'),5 bisphosphonucleoside 3'(2')-phosphohydrolase): enables, IEA
- HAL22 (Hal22p): enables, IEA
